Compound: DIOSGENIN
Species: Homo sapiens
Database: DSigDB
Evidence: text mining of abstracts

Genes named with it (7):
- ABCA1 (ATP binding cassette subfamily A member 1): PMID 24345501, 22083995, 23077516, 22719792, 20932938
- BCL2 (BCL2 apoptosis regulator): PMID 22799030, 21800541, 22575181, 23077516, 22719792, 23600140
- CASP3 (caspase 3): PMID 24487193, 21177478, 22057058, 20303770, 24929045, 22611426
- CASP9 (caspase 9): PMID 24929045, 22611426, 22575181, 23600140, 22266324
- IL6 (interleukin 6): PMID 22083995, 20601188, 24535716, 22766331, 22766331
- MAPK3 (mitogen-activated protein kinase 3): PMID 24740159, 22083995, 22461009, 22461009, 20601188
- POLD4 (DNA polymerase delta 4, accessory subunit): PMID 24345501, 22083995, 23357584, 23246979, 20932938
